DLX1 (distal-less homeobox 1)
Homo sapiens, ChEA3 tissue library, all tissues

Content: genes co-expressed with the factor in samples of this tissue

Co-expressed genes (300):
DLX2, DLX5, MLLT11, ATAT1, CRMP1, JPT1, TUBB2BP1, ASCL1, FXYD6, YWHAQ, SP9, FEZ1, RTN3, USP11, ACTL6B, MAGED1, TUBB3, NRXN3, ATXN7L3B, GAD1, RP11-17M15.2, DLX6, SLC32A1, MAGED4B, FAM110B,
RTN1, TUBB2B, NREP, TUBB2A, TERF2IP, MACROH2A2, PDZRN4, PPP2R1A, PDE1A, FNBP1L, PAFAH1B3, PFN2, HSDL1, RP11-208G20.2, TUBA1A, PJA1, BTF3L4, NAP1L3, GSTA4, GAD2, DYNC1I2, MAPK10, ST8SIA5, TRO, ZNF300,
BMERB1, CTB-50E14.5, RCN2, REEP1, EPHA5, DPYSL5, WASF1, INA, MRFAP1L1, CD200, TAGLN3, PNMA1, GNG2, RP11-15K19.2, PSPHP1, KLHL7, SMARCE1, EID1, MAGEL2, DDX5, BLCAP, CTNNA2, DBN1, NOL4, NUDT11,
KLC1, GDAP1, VSTM2A, C18orf32, MARCHF6, CH17-472G23.1, ACTR1A, ARL2BP, PCDHB15, WDR47, UBQLN2, SLC16A14, MOAP1, RUSC2, ATP6V0E2, TCAF1P1, PCDHB2, RP11-835E18.4, RBFOX2, MAGED4, SSBP2, ATP6V0A1, LHX6, PAK5, ARX,
ARMCX3, MAP2, ZNF821, BRD3OS, SOX11, MARCHF5, DCTN3, RAB2A, CADM1, NGRN, FAUP2, NXPH1, OAZ2, TPGS2, RAB1A, SERTAD4BP, HELT, KLF7, CBX5, AASDHPPT, ST8SIA2, ACTG1, CCNJ, CRB1, TMEM35A,
KIFBP, SETBP1, GDAP1L1, VPS72, DTD1, REM2, ITFG1, DHPS, TSC22D1, NOL4L, RP11-539G18.1, BRINP2, BMP3, HSF2, AKAP7, RAD54L2, GET1, DYNC1LI1, SERINC1, CKB, NLGN3, NYAP2, PODXL2, HDAC2, EIF4G2,
ZBTB33, ELAVL4, BRD9P2, ENO2, TRIM36, JAKMIP2, AC073072.1, CACFD1, ARMH4, LY6H, HMGN1, BRD3, KLHL13, WSB1, CXADR, IP6K2, STMN1, DNAJC18, ATF7IP, NKX2-1, RP11-403B2.10, ELMO2, NCBP2, PPP2CA, KMT2E,
TPST1, RUFY2, ANKRD46, CTD-3006G17.2, KIF3A, HSPA13, NIPSNAP1, TSG101, TMEM169, B4GALNT1, KCTD13, TUBB, ZKSCAN7, H3-3B, CLASP2, TBCB, SOX4, SARAF, KIDINS220, TMEM198, PGAP1, DLL1, KBTBD6, TCF4, EXOC5,
RAB18, SLITRK1, FAM241B, GRIA1, NSG1, SLITRK6, PCSK1N, BEX1, LYSMD1, PTP4A1, PRMT2, PTPN5, ST7, ATL1, CTC-830E23.1, ARL4D, CDK5, ZNF195, RAB8B, MAPK8, ADGRB3, NECAP1, KIFAP3, NOS1AP, RBBP4P1,
ZSCAN9, ZNF559-ZNF177, ZNF737, ZFYVE27, CRYZL1, TRIM32, R3HCC1, MATCAP1, GRIK2, LHX8, PCBP4, PID1, RP11-599B13.6, RAF1, ZC4H2, VBP1, MOB4, STRAP, MAGEH1, RO60, USP33, LHFPL3, DPYSL4, ZNF285, RP11-344E13.1,
DNAJA1, MVB12B, NPAS1, RAB3A, MRPS31P5, GABARAPL2, HTATSF1, CTD-2542C24.3, MACIR, PAPSS1, RBM8A, SOX6, MORN4, GSX2, SCG3, RP11-104G3.7, ACTB, SVBP, RNF180, CSRNP3, EIF4A1P10, ATAD1, CHTOP, PDIK1L, ZBTB17,
LEPROTL1, PLS3, KIF3C, BEND5, POMT1, CELF3, PHYHIPL, C14orf132, ZSCAN16, TAF7, MAP1LC3B2, USP9YP14, CTD-3138B18.4, APBB1, TMSB15A, AC004951.5, SNX4, AC011043.2, AC011841.1, ZSCAN26, DLL3, YTHDF2, IFIT6P, PCDHGB7, HMGN2
